protein kinase activity
Canis lupus familiaris, Gene Ontology annotations

Catalysis of the phosphorylation of an amino acid residue in a protein, usually according to the reaction: a protein + ATP = a phosphoprotein + ADP.

Identifier: GO:0004672
Parent terms: is a kinase activity; is a phosphotransferase activity, alcohol group as acceptor; is a catalytic activity, acting on a protein
Child terms with annotated genes: protein histidine kinase activity (8); protein serine/threonine kinase activity (409); protein serine/threonine/tyrosine kinase activity (26); protein tyrosine kinase activity (125); transmembrane receptor protein kinase activity (71); histone kinase activity (18); beta-adrenergic receptor kinase activity (2); cyclin-dependent protein kinase activity (28); protein serine kinase activity (using GTP as donor) (1); protein serine kinase activity (30)
Aspect: molecular function
Evidence codes: IBA biological aspect of ancestor; IDA direct assay; IEA electronic annotation; ISS sequence or structural similarity

Genes annotated directly (2):
- CCL3 (chemokine (C-C motif) ligand 3): enables, ISS
- SPEGNB (SPEG neighbor): enables, IBA

Genes annotated directly: enables, IEA (437):
A0A8I3MLK3 A0A8I3MQV0 A0A8I3MV57 A0A8I3N1C2 A0A8I3NAZ1 A0A8I3NHW4 A0A8I3NJ33 A0A8I3PC97 A0A8I3PNN9 A0A8I3PVD0 A0A8I3Q597 A0A8I3RYJ4 A0A8I3S197 A0A8I3SCQ1 AAK1 ABL1 ABL2 ACVR1 ACVR1B ACVR1C ACVR2A ACVR2B ACVRL1 AKT1 AKT2
AKT3 ALK ANKK1 ARAF ATM ATR AURKA AURKB AURKC AVP AXL BCKDK BLK BMP2K BMPR1A BMPR1B BMX BRAF BRSK1 BRSK2 BTK CAMK1 CAMK1D CAMK1G CAMK2A
CAMK2B CAMK2D CAMK2G CAMK4 CAMKK1 CAMKK2 CCL8 CDC42BPA CDC42BPB CDC42BPG CDC7 CDK1 CDK10 CDK11 CDK12 CDK13 CDK14 CDK15 CDK17 CDK18 CDK19 CDK2 CDK3 CDK4 CDK5
CDK6 CDK7 CDK8 CDK9 CDKL1 CDKL2 CDKL3 CDKL4 CDKL5 CHEK1 CHEK2 CHUK CILK1 CIT CLK1 CLK2 CLK3 CLK4 CSF1R CSK CSNK1A1 CSNK1D CSNK1G1 CSNK1G2 CSNK1G3
CSNK2A1 CSNK2A2 DAPK1 DAPK2 DAPK3 DCLK1 DCLK2 DDR1 DDR2 DMPK DSTYK DYRK1A DYRK1B DYRK2 DYRK3 DYRK4 EGFR EIF2AK1 EIF2AK2 EIF2AK3 EPHA1 EPHA10 EPHA2 EPHA3 EPHA4
EPHA5 EPHA7 EPHA8 EPHB1 EPHB2 EPHB3 EPHB4 EPHB6 ERBB2 ERBB3 ERBB4 ERN1 ERN2 FER FES FGFR1 FGFR2 FGFR3 FGFR4 FGR FLT1 FLT3 FLT4 FRK FYN
GAK GRK1 GRK2 GRK3 GRK4 GRK6 GRK7 GSK3A GSK3B GUCY2C GUCY2D GUCY2F HASPIN HCK HIPK1 HIPK2 HIPK3 HIPK4 HUNK IGF1R IKBKB IKBKE ILK INSR INSRR
IRAK1 IRAK4 ITK JAK1 JAK2 JAK3 KALRN KDR KIT LATS1 LATS2 LCK LIMK1 LIMK2 LMTK1 LOC100684434 LOC100684931 LOC119865729 LOC119867156 LOC119881670 LOC120285835 LRRK2 LYN MAK MAP2K1
MAP2K2 MAP2K3 MAP2K4 MAP2K5 MAP2K6 MAP2K7 MAP3K1 MAP3K10 MAP3K11 MAP3K12 MAP3K13 MAP3K14 MAP3K15 MAP3K2 MAP3K20 MAP3K21 MAP3K3 MAP3K4 MAP3K5 MAP3K6 MAP3K7 MAP3K8 MAP3K9 MAP4K4 MAPK1
MAPK10 MAPK15 MAPK3 MAPK4 MAPK6 MAPK7 MAPK8 MAPK9 MAPKAPK2 MAPKAPK3 MAPKAPK5 MARK1 MARK2 MARK3 MARK4 MAST1 MAST2 MAST3 MAST4 MASTL MATK MELK MERTK MET MINK1
MKNK1 MKNK2 MMD MOK MOS MST1R MTOR MUSK MYLK MYLK2 MYLK3 MYLK4 MYO3A MYO3B MYPN NEK1 NEK10 NEK2 NEK4 NEK6 NEK7 NEK8 NEK9 NIM1K NLK
NME7 NPR1 NPR2 NRBP1 NRBP2 NRK NTRK1 NTRK2 NTRK3 NUAK1 NUAK2 PAK1 PAK2 PALLD PASK PBK PDGFRA PDGFRB PDK1 PDK2 PDK3 PDK4 PDPK1 PHKG1 PHKG2
PIK3C3 PIK3R4 PIM2 PIM3 PINK1 PKDCC PKN1 PKN2 PKN3 PLK1 PLK2 PLK3 PLK4 PNCK POMK PRKAA1 PRKAA2 PRKACA PRKACB PRKCA PRKCB PRKCD PRKCE PRKCG PRKCH
PRKCI PRKCQ PRKCZ PRKD1 PRKD2 PRKD3 PRKG1 PRKG2 PRKX PRP4K PSKH1 PSKH2 PTK2 PTK2B PTK7 RAF1 RASSF2 RET RIPK1 RIPK2 RIPK3 RIPK4 ROCK1 ROCK2 ROR1
ROR2 ROS1 RPS6KA1 RPS6KA2 RPS6KA3 RPS6KA5 RPS6KA6 RPS6KB1 RPS6KB2 RYK SBK1 SBK2 SCYL3 SGK1 SGK2 SGK3 SIK1 SIK3 SLK SNRK SRC SRMS SRPK1 SRPK2 SRPK3
STK10 STK11 STK16 STK17A STK17B STK25 STK26 STK3 STK31 STK32A STK32B STK32C STK33 STK36 STK38 STK38L STK40 STYK1 SYK TAOK1 TAOK2 TAOK3 TEC TEK TESK1
TESK2 TEX14 TGFBR1 TGFBR2 TIE1 TLK1 TLK2 TNIK TNK1 TNK2 TP53RK TRIM24 TRIM28 TSSK1 TSSK2 TSSK4 TSSK5 TSSK6 TTK TTN TXK TYK2 TYRO3 UHMK1 ULK1
ULK2 ULK3 VRK1 VRK2 VRK3 WEE1 WEE2 WNK1 WNK2 WNK4 YES1 ZAP70

Genes annotated directly: enables, IEA; IBA (15):
- A0A8I3PE82
- A0A8I3PXJ2
- BUB1 (BUB1 mitotic checkpoint serine/threonine kinase)
- KSR1 (kinase suppressor of ras 1)
- KSR2 (kinase suppressor of ras 2)
- LMTK2 (lemur tyrosine kinase 2)
- LMTK3 (lemur tail kinase 3)
- MAP3K19 (mitogen-activated protein kinase kinase kinase 19)
- NEK11 (NIMA related kinase 11)
- PDIK1L (PDLIM1 interacting kinase 1 like)
- PKMYT1 (protein kinase, membrane associated tyrosine/threonine 1)
- PRAG1 (PEAK1 related, kinase-activating pseudokinase 1)
- RIOK2 (RIO kinase 2)
- SPEG (striated muscle enriched protein kinase)
- TNNI3K (TNNI3 interacting kinase)

Genes annotated directly: enables, IBA; IEA (6):
GRK5, A0A8I3PWK2, BUB1B, PEAK3, TRPM6, TRPM7

Shown not to apply (3):
- RPS6KL1 (ribosomal protein S6 kinase like 1): enables, IBA
- TRIB2 (tribbles pseudokinase 2): enables, IDA PMID:9342215
- RPS6KC1 (ribosomal protein S6 kinase C1): enables, IBA

Further genes annotated to more specific terms (78):
- TAF1 (TATA-box binding protein associated factor 1)
- A0A8I3S159
- HTATIP2 (HIV-1 Tat interactive protein 2)
- A0A8I3PRA2
- SMG1 (SMG1 nonsense mediated mRNA decay associated PI3K related kinase)
- NME2 (non-metastatic cells 2, protein (NM23B) expressed in)
- A0A8I3S2J3
- PIKFYVE (phosphoinositide kinase, FYVE-type zinc finger containing)
- MAP4K5 (mitogen-activated protein kinase kinase kinase kinase 5)
- FGFRL1 (fibroblast growth factor receptor like 1)
- TOP1 (DNA topoisomerase I)
- NME6 (NME/NM23 nucleoside diphosphate kinase 6)
- PRKAG3 (protein kinase AMP-activated non-catalytic subunit gamma 3)
- NRP1 (neuropilin 1)
- PCK1 (phosphoenolpyruvate carboxykinase 1)
- CIITA (class II major histocompatibility complex transactivator)
- TTBK2 (tau tubulin kinase 2)
- NME1 (non-metastatic cells 1, protein (NM23A) expressed in)
- ALPK1 (alpha kinase 1)
- CCNK (cyclin K)
- LOC102155863 (nucleoside diphosphate kinase A-like)
- BRD2 (bromodomain containing 2)
- PAK5 (p21 (RAC1) activated kinase 5)
- LOC102156116 (nucleoside diphosphate kinase A-like)
- PGK1 (phosphoglycerate kinase 1)
- LOC484191 (serine/threonine-protein kinase MRCK alpha-like)
- STK39 (serine/threonine kinase 39)
- PIK3CB (phosphatidylinositol-4,5-bisphosphate 3-kinase catalytic subunit beta)
- RIOK1 (RIO kinase 1)
- LOC102151128 (nucleoside diphosphate kinase, mitochondrial-like)
- MAPK12 (mitogen-activated protein kinase 12)
- DGKQ (diacylglycerol kinase theta)
- PAK6 (p21 (RAC1) activated kinase 6)
- LOC483943 (nucleoside diphosphate kinase A-like)
- STK4 (serine/threonine kinase 4)
- FAM20C (FAM20C golgi associated secretory pathway kinase)
- PAK4 (p21 (RAC1) activated kinase 4)
- TBK1 (TANK binding kinase 1)
- ALPK3 (alpha kinase 3)
- A0A8I3MLJ8
- CPNE3 (copine 3)
- DIPK1C (divergent protein kinase domain 1C)
- LOC102154767 (lymphocyte antigen 6G6e-like)
- NRP2 (neuropilin 2)
- MAP4K3 (mitogen-activated protein kinase kinase kinase kinase 3)
- DCAF1 (DDB1 and CUL4 associated factor 1)
- PDGFRL (platelet derived growth factor receptor like)
- STK24 (serine/threonine kinase 24)
- ALPK2 (alpha kinase 2)
- FJX1 (four-jointed box kinase 1)
- MLST8 (MTOR associated protein, LST8 homolog)
- MAPK13 (mitogen-activated protein kinase 13)
- TTBK1 (tau tubulin kinase 1)
- A0A8I3PAP6
- PIK3CA (phosphatidylinositol-4,5-bisphosphate 3-kinase catalytic subunit alpha)
- LOC102152602 (uncharacterized LOC102152602)
- BAZ1B (bromodomain adjacent to zinc finger domain 1B)
- A0A8I3NBX2
- STKLD1 (serine/threonine kinase like domain containing 1)
- CCND3 (cyclin D3)
- MAP4K2 (mitogen-activated protein kinase kinase kinase kinase 2)
- LRRK1 (leucine rich repeat kinase 1)
- BCR (BCR activator of RhoGEF and GTPase)
- EEF2K (eukaryotic elongation factor 2 kinase)
- RIOK3 (RIO kinase 3)
- FASTK (Fas activated serine/threonine kinase)
- MAPK14 (mitogen-activated protein kinase 14)
- LOC119876011 (delta(3,5)-Delta(2,4)-dienoyl-CoA isomerase, mitochondrial-like)
- TSSK3 (testis specific serine kinase 3)
- TGFBR3 (transforming growth factor beta receptor 3)
- CASK (calcium/calmodulin dependent serine protein kinase)
- MAPK11 (mitogen-activated protein kinase 11)
- OXSR1 (oxidative stress responsive kinase 1)
- PRKDC (protein kinase, DNA-activated, catalytic subunit)
- RPTOR (regulatory associated protein of MTOR complex 1)
- PIK3CG (phosphatidylinositol-4,5-bisphosphate 3-kinase catalytic subunit gamma)
- NME4 (NME/NM23 nucleoside diphosphate kinase 4)
- BMPR2 (bone morphogenetic protein receptor type 2)
